Organism: Macaca mulatta
Source: Gene Ontology annotations
Aspect: biological process
Evidence codes: IBA biological aspect of ancestor; IEA electronic annotation

Genes annotated directly (2):
- EIF2S1 (eukaryotic translation initiation factor 2 subunit alpha): involved in, IEA
- EIF2AK4 (eukaryotic translation initiation factor 2 alpha kinase 4): involved in, IBA

GO term: negative regulation of translational initiation in response to stress
Any process that stops, prevents or reduces the rate of translation initiation as a result of a stimulus indicating the organism is under stress.
Identifier: GO:0032057
Synonyms: down regulation of translation initiation in response to stress; down-regulation of translation initiation in response to stress; downregulation of translation initiation in response to stress
Parent terms: is a negative regulation of translational initiation; part of response to stress
